AQP4 (Homo sapiens): relations recorded in MSigDB transcription factor motif sets

AQP4 has its expression controlled by GATA1; HNF1A; LEF1; MTF1; NKX2-1; NR3C1; PAX4; ZNF384.